Organism: Mus musculus
Source: PanglaoDB
Organ: Epithelium
Germ layer: Mesoderm

Canonical markers (8):
- Bmp7 (bone morphogenetic protein 7)
- Lamb3 (laminin, beta 3)
- Krt6b (keratin 6B)
- Krt14 (keratin 14)
- Lamc2 (laminin, gamma 2)
- Krt5 (keratin 5)
- Krt15 (keratin 15)
- Mylk (myosin, light polypeptide kinase)

Other markers (42):
Actg2, Krt17, Capn1, Cdh3, Slc25a37, Pkp3, Acadvl, Itgb4, Slc16a3, Ilk, Bace2, Bcl2, Dnph1, Gypc, Itga3, S100a14, Rab13, Irf6, Mettl5, Mmp7, Nnmt, Rarres1, Serinc2, Krt23, Sphk1,
Itgb6, Srsf4, Plau, Itga2, Bnip3, Hebp2, Alkbh7, Plp2, Tmem14a, Ctnnb1, Rab38, Optn, Tymp, Dusp23, Fbxo32, Dpp7, Anxa11

Cell type: Basal cells
